# TG(22:2(13Z,16Z)/22:1(13Z)/18:3(9Z,12Z,15Z))

Organism: Homo sapiens
Source: Harmonizome dataset HMDB Metabolites of Enzymes
Set type: metabolite
Association: protein-metabolite associations by manual literature curation
Measurement: association by literature curation

Genes (34):
- APOA1 (apolipoprotein A1)
- APOA4 (apolipoprotein A4)
- APOA5 (apolipoprotein A5)
- APOB (apolipoprotein B)
- APOC3 (apolipoprotein C3)
- APOE (apolipoprotein E)
- CD36 (CD36 molecule (CD36 blood group))
- CEL (carboxyl ester lipase)
- CES1 (carboxylesterase 1)
- CETP (cholesteryl ester transfer protein)
- CPT1A (carnitine palmitoyltransferase 1A)
- CPT1B (carnitine palmitoyltransferase 1B)
- CPT2 (carnitine palmitoyltransferase 2)
- DGAT1 (diacylglycerol O-acyltransferase 1)
- DGAT2 (diacylglycerol O-acyltransferase 2)
- LIPA (lipase A, lysosomal acid type)
- LIPC (lipase C, hepatic type)
- LIPE (lipase E, hormone sensitive type)
- LIPF (lipase F, gastric type)
- LIPG (lipase G, endothelial type)
- LPL (lipoprotein lipase)
- MGLL (monoglyceride lipase)
- MOGAT1 (monoacylglycerol O-acyltransferase 1)
- MOGAT2 (monoacylglycerol O-acyltransferase 2)
- MOGAT3 (monoacylglycerol O-acyltransferase 3)
- MTTP (microsomal triglyceride transfer protein)
- P4HB (prolyl 4-hydroxylase subunit beta)
- PLB1 (phospholipase B1)
- PNLIP (pancreatic lipase)
- PNLIPRP1 (pancreatic lipase related protein 1)
- PNLIPRP2 (pancreatic lipase related protein 2 (gene/pseudogene))
- PNPLA3 (patatin like domain 3, 1-acylglycerol-3-phosphate O-acyltransferase)
- PNPLA4 (patatin like domain 4, phospholipase and triacylglycerol lipase)
- SLC27A1 (solute carrier family 27 member 1)

Link: http://www.hmdb.ca/metabolites/HMDB54474
